MP_ABNORMAL_KERATINOCYTE_MIGRATION
Mus musculus, MSigDB 2026.2.Mm, Mammalian Phenotype Ontology

anomaly in the movement of keratinocyes or their precursors to the appropriate location in the body

Exact source: MP:0012192

Members (9):
Adam9, Cd151, Clic4, Dact2, Eppk1, Ilk, Lgals7, Plg, Ppm1a
